MORC3 (Homo sapiens): relations recorded in MSigDB transcription factor motif sets

MORC3 has its expression controlled by ELK1; GABPA; GABPB2; HNF1A; LEF1; NRF1; OR5I1; REPIN1.